Organism: Macaca mulatta
Source: Gene Ontology annotations
Aspect: molecular function
Evidence codes: IBA biological aspect of ancestor; IEA electronic annotation; ISS sequence or structural similarity

Genes annotated directly (3):
- CNR1: enables, IEA; ISS
- CNR2: enables, IBA; IEA
- GPR55: enables, IBA; IEA

GO term: cannabinoid receptor activity
Combining with a cannabinoid to initiate a change in cell activity. Cannabinoids are a class of diverse chemical compounds that include the endocannabinoids and the phytocannabinoids.
Identifier: GO:0004949
Synonyms: cannaboid receptor
Parent terms: is a G protein-coupled receptor activity
